Organism: Homo sapiens
Source: miEAA, miRTarBase mature

microRNAs (1):
- hsa-miR-122-5p

microRNA set: ZNF658
